Disease: familial cold autoinflammatory syndrome 1
Species: Mus musculus
Database: Rat Genome Database disease ontology annotations
Description: A familial cold autoinflammatory syndrome characterized by autosomal dominant inheritance that has material basis in heterozygous mutation in the NLRP gene on chromosome 1q44.
Identifier: DOID:0090062
Synonyms: CAPS1; CRYOPYRIN-ASSOCIATED PERIODIC SYNDROME 1; FCAS1
Parent terms: is a autosomal dominant disease; is a familial cold autoinflammatory syndrome
Evidence codes: IAGP association of genotype and phenotype; ISO sequence orthology

Genes annotated directly (1):
- Nlrp3 (NLR family, pyrin domain containing 3): IAGP from MouseDO; ISO from OMIM; ISO from ClinVar PMID:11687797
